GO term: thalamus development
Species: Canis lupus familiaris
Database: Gene Ontology annotations
Description: The process in which the thalamus changes over time, from its initial formation to its mature state.
Identifier: GO:0021794
Parent terms: is a animal gross anatomical part developmental process; part of diencephalon development
Aspect: biological process
Evidence codes: IEA electronic annotation

Genes annotated directly: involved in, IEA (5):
CNTNAP2, FOXB1, OGDH, PTCHD1, UQCRQ
